toll-like receptor 7 signaling pathway
Canis lupus familiaris, Gene Ontology annotations

The series of molecular signals initiated by a ligand binding to the endolysosomal toll-like receptor 7.

Identifier: GO:0034154
Synonyms: TLR7 signaling pathway; toll-like receptor 7 signalling pathway
Parent terms: is a endolysosomal toll-like receptor signaling pathway
Aspect: biological process
Evidence codes: IBA biological aspect of ancestor; IEA electronic annotation

Genes annotated directly (4):
- HAVCR2 (hepatitis A virus cellular receptor 2): involved in, IBA; IEA
- PIK3AP1 (phosphoinositide-3-kinase adaptor protein 1): involved in, IEA
- TLR7 (toll like receptor 7): involved in, IEA
- UNC93B1 (unc-93 homolog B1, TLR signaling regulator): involved in, IBA; IEA
